Organism: Homo sapiens
Source: Harmonizome dataset GO Biological Process Annotations 2015
Set type: biological process

Genes (144):
URM1, PUS10, TRMT10A, FBL, PUS1, RPP38, LCMT2, SARS2, AARS2, RPP25, DALRD3, DUS3L, POP1, MARS2, FDXACB1, SARS1, TRUB2, TYW1B, CTU2, TRMT6, TRMT10C, TRMT61A, EPRS1, RPP40, PPA2,
GARS1, TRMT5, MTFMT, YARS2, IARS1, TRMT11, YARS1, TARS3, LARS2, HSD17B10, DUS4L, FARS2, TRMT44, GTPBP3, ALKBH8, TYW3, RARS2, CTU1, QTRT2, POP4, PUS7L, PUS3, EXOSC3, ADAT2, TSEN54,
QRSL1, MTO1, QARS, TPRKB, HARS1, AARS1, CARS1, CDKAL1, DARS2, TRMT61B, QTRT1, ELP3, OSGEP, GATB, PUSL1, FTSJ1, METTL2B, PPA1, VARS1, TRIT1, RPP21, PSTK, NARS2, DTD1, TRMT13,
KARS1, CDK5RAP1, LARS1, ELAC1, ADAT1, TSEN2, TRMT1L, EEF1E1, AIMP1, POP5, TRMT9B, TRPT1, WARS1, TARS1, VARS2, CLP1, DTD2, PARS2, FARSB, TARS2, LSM6, SSB, GATC, PUS7, METTL1,
TRDMT1, POP7, TP53RK, TYW5, RARS1, MOCS3, THG1L, OSGEPL1, DARS1, SEPSECS, DUS2, IARS2, TYW1, GRSF1, WARS2, METTL2A, AIMP2, EARS2, NSUN2, RTCB, ELAC2, PRORP, MARS1, TYW2, EXOSC2,
NARS1, TRMU, RTRAF, DDX1, LAGE3, RPP30, TRMT1, ADAT3, FARSA, WDR4, CARS2, TSEN15, DUS1L, HARS2, TRUB1, TRNT1, TSLIG1, PTCD1, TRMT2B

Gene set: trna metabolic process
The chemical reactions and pathways involving tRNA, transfer RNA, a class of relatively small RNA molecules responsible for mediating the insertion of amino acids into the sequence of nascent polypeptide chains during protein synthesis. Transfer RNA is characterized by the presence of many unusual minor bases, the function of which has not been completely established. (Gene Ontology, GO_0006399)
Link: http://amigo.geneontology.org/amigo/term/GO:0006399
